GO term: tyrosine-tRNA ligase activity
Species: Saccharomyces cerevisiae S288C
Database: Gene Ontology annotations
Description: Catalysis of the reaction: L-tyrosine + ATP + tRNA(Tyr) = L-tyrosyl-tRNA(Tyr) + AMP + diphosphate + 2 H+.
Identifier: GO:0004831
Synonyms: tyrosyl-tRNA synthetase activity
Parent terms: is a aminoacyl-tRNA ligase activity
Aspect: molecular function
Evidence codes: EXP inferred from experiment; IBA biological aspect of ancestor; IDA direct assay; IEA electronic annotation; IGI genetic interaction; ISS sequence or structural similarity

Genes annotated directly (2):
- MSY1 (tyrosine--tRNA ligase MSY1): enables, IGI with UniProtKB:P0AGJ9 PMID:3315228; IEA; ISS; IBA
- TYS1 (tyrosine--tRNA ligase TYS1): enables, EXP PMID:3535890; IDA PMID:782885; IDA PMID:8509419; IEA; 1 more
